Organism: Caenorhabditis elegans
Source: Alliance of Genome Resources disease annotations
Evidence codes: IEA electronic annotation

Associated genes (20):
- egl-38 (Paired box protein 5 homolog): implicated via orthology, IEA based on PAX8 (Hsa), Pax8 (Mmu)
- trhr-1 (Thyrotropin-releasing hormone receptor): implicated via orthology, IEA based on Trhr (Mmu)
- skpo-1 (Peroxidase skpo-1): implicated via orthology, IEA based on tpo (Dre)
- fshr-1 (G-protein coupled receptors family 1 profile domain-containing protein): implicated via orthology, IEA based on Tshr (Mmu), Tshr (Rno)
- ifa-3 (Intermediate filament protein ifa-3): implicated via orthology, IEA based on Nefh (Rno)
- atp-5 (ATP synthase subunit d, mitochondrial): marker via orthology, IEA based on Atp5pd (Rno)
- rnt-1 (Runt-related transcription factor rnt-1): implicated via orthology, IEA based on Runx2 (Mmu)
- mua-6 (Intermediate filament protein ifa-2): implicated via orthology, IEA based on Nefl (Rno)
- C46H11.3 (putative actin-related protein 2/3 complex subunit 5): marker via orthology, IEA based on Arpc5 (Rno)
- slc-5A12 (Sodium-dependent multivitamin transporter): implicated via orthology, IEA based on SLC5A5 (Hsa)
- fkh-6 (Forkhead transcription factor fkh-6): implicated via orthology, IEA based on Foxe1 (Mmu)
- egrh-1 (Early growth response factor homolog 1): marker via orthology, IEA based on Egr1 (Rno)
- duox-2 (NAD(P)H oxidase (H2O2-forming)): implicated via orthology, IEA based on DUOX2 (Hsa), Duox2 (Mmu), duox (Dre)
- pax-2 (Paired box protein 2 homolog): implicated via orthology, IEA based on PAX8 (Hsa), Pax8 (Mmu)
- egrh-2 (C2H2-type domain-containing protein): marker via orthology, IEA based on Egr1 (Rno)
- gspd-1 (Glucose-6-phosphate 1-dehydrogenase): marker via orthology, IEA based on G6pd (Rno)
- ifa-1 (Intermediate filament protein A;Intermediate filament protein ifa-1): implicated via orthology, IEA based on Nefh (Rno)
- bli-3 (Dual oxidase 1): implicated via orthology, IEA based on DUOX2 (Hsa), Duox2 (Mmu), duox (Dre)
- arx-7 (Actin-related protein 2/3 complex subunit 5): marker via orthology, IEA based on Arpc5 (Rno)
- sulp-3 (Sulfate permease family protein 3): implicated via orthology, IEA based on Slc26a7 (Mmu)

Further genes annotated to more specific terms (8):
ceh-28, doxa-1, mes-2, sulp-7, sup-18, nhr-2, sulp-8, tra-1

Disease: congenital hypothyroidism
A hypothyroidism that is present at birth.
Identifier: DOID:0050328
Synonyms: congenital myxedema; Cretinism; Endemic Cretinism; Fetal Iodine Deficiency Disorder
Parent terms: is a physical disorder; is a hypothyroidism; is a Dwarfism; is a Endocrine Bone Diseases
Child terms with annotated genes: neonatal diabetes mellitus with congenital hypothyroidism (1); familial thyroid dyshormonogenesis (7); Weaver syndrome (1); Congenital Nongoitrous Hypothyroidism (6)
